Organism: Drosophila melanogaster
Source: Alliance of Genome Resources disease annotations
Evidence codes: IEA electronic annotation

Associated genes (1):
- HisRS (Histidyl-tRNA synthetase): implicated via orthology, IEA based on HARS1 (Hsa), HTS1 (Sce)

Disease: Charcot-Marie-Tooth disease, axonal type 2W
A Charcot-Marie-Tooth disease type 2 that has material basis in heterozygous mutation in the HARS gene on chromosome 5q31.
Identifier: DOID:0110162
Synonyms: AUTOSOMAL DOMINANT CHARCOT-MARIE-TOOTH DISEASE TYPE 2W; CHARCOT-MARIE-TOOTH DISEASE, AXONAL, AUTOSOMAL DOMINANT, TYPE 2W; Charcot-Marie-Tooth disease type 2W; Charcot-Marie-Tooth neuropathy, type 2W; CMT2W
Parent terms: is a Charcot-Marie-Tooth disease type 2; is a autosomal dominant disease
